GO term: diadenosine hexaphosphate catabolic process
Species: Homo sapiens
Database: Gene Ontology annotations
Description: The chemical reactions and pathways resulting in the breakdown of diadenosine hexaphosphate.
Identifier: GO:1901909
Synonyms: diadenosine hexaphosphate catabolism; diadenosyl hexaphosphate breakdown; diadenosyl hexaphosphate catabolic process; diadenosyl hexaphosphate catabolism; diadenosyl hexaphosphate degradation
Parent terms: is a diadenosine polyphosphate catabolic process
Aspect: biological process
Evidence codes: IBA biological aspect of ancestor; IDA direct assay

Genes annotated directly (1):
- NUDT3 (nudix hydrolase 3): involved in, IDA PMID:34788624; IBA

Genes annotated directly: involved in, IBA (4):
- NUDT10 (nudix hydrolase 10)
- NUDT11 (nudix hydrolase 11)
- NUDT4 (nudix hydrolase 4)
- NUDT4B (nudix hydrolase 4B)
